Organism: Drosophila melanogaster
Source: Alliance of Genome Resources curated wild-type expression

Genes expressed here (4):
- Dll (Distal-less): (third instar larval stage, immunohistochemistry) PMID:17084833
- ds (dachsous): (third instar larval stage, in situ reporter) PMID:7601355
- nan (nanchung): (adult stage, in situ reporter) PMID:19874792
- Ten-m (Tenascin major): (wandering third instar larval stage, immunohistochemistry) PMID:9142491

Structure: first segment of antenna
Proximal-most segment of the antenna. It is a narrow ring which bears on its dorsal side a medial group of four and a single lateral bristle. Its pigmentation and hair pattern are similar to those of the prefrons.
Identifier: FBbt:00004513
Synonyms: antennal segment 1; scape
Parent terms: is a segment of antenna
